MP_ABNORMAL_ACTIN_CYTOSKELETON_MORPHOLOGY
Mus musculus, MSigDB 2026.2.Mm, Mammalian Phenotype Ontology

any anomaly in the structure of the part of the cytoskeleton (the internal framework of a cell) composed of actin and associated proteins

Exact source: MP:0020849

Members (24):
- Shc1 (src homology 2 domain-containing transforming protein C1)
- Col12a1 (collagen, type XII, alpha 1)
- Myh9 (myosin, heavy polypeptide 9, non-muscle)
- Pou1f1 (POU domain, class 1, transcription factor 1)
- Coro7 (coronin 7)
- Cav1 (caveolin 1, caveolae protein)
- Ripk4 (receptor-interacting serine-threonine kinase 4)
- Csrp3 (cysteine and glycine-rich protein 3)
- Lmod1 (leiomodin 1 (smooth muscle))
- Pak2 (p21 (RAC1) activated kinase 2)
- Elmod3 (ELMO/CED-12 domain containing 3)
- Ctnnal1 (catenin alpha like 1)
- Actmap (actin maturation protease)
- Vps13b (vacuolar protein sorting 13B)
- Rock2 (Rho-associated coiled-coil containing protein kinase 2)
- Whamm (WAS protein homolog associated with actin, golgi membranes and microtubules)
- Limk1 (LIM domain kinase 1)
- Cul3 (cullin 3)
- Brk1 (BRICK1, SCAR/WAVE actin-nucleating complex subunit)
- Nckipsd (NCK interacting protein with SH3 domain)
- Sh3pxd2b (SH3 and PX domains 2B)
- Arhgap18 (Rho GTPase activating protein 18)
- Cdc42 (cell division cycle 42)
- Golga2 (golgin A2)
